Gene set: Phenylbutazone
Species: Homo sapiens
Database: Harmonizome dataset CTD Gene-Chemical Interactions
Description: A member of the class of pyrazolidines that is 1,2-diphenylpyrazolidine-3,5-dione carrying a butyl group at the 4-position. (Chemical Entities of Biological Interest Ontology, CHEBI_48574)
Link: http://ctdbase.org/detail.go?type=chem&acc=D010653
Set type: chemical
Association: gene-chemical associations by manual literature curation
Measurement: association by literature curation

Genes (15):
- CCND1 (cyclin D1)
- CHUK (component of inhibitor of nuclear factor kappa B kinase complex)
- CYP3A4 (cytochrome P450 family 3 subfamily A member 4)
- GSTP1 (glutathione S-transferase pi 1)
- NFKB1 (nuclear factor kappa B subunit 1)
- NFKBIA (NFKB inhibitor alpha)
- NR3C1 (nuclear receptor subfamily 3 group C member 1)
- PTGS2 (prostaglandin-endoperoxide synthase 2)
- RELA (RELA proto-oncogene, NF-kB subunit)
- SELL (selectin L)
- SLC22A12 (solute carrier family 22 member 12)
- TNF (tumor necrosis factor)
- UGT1A1 (UDP glucuronosyltransferase family 1 member A1)
- UGT1A3 (UDP glucuronosyltransferase family 1 member A3)
- UGT1A8 (UDP glucuronosyltransferase family 1 member A8)
